Organism: Caenorhabditis elegans
Source: WormEnrichr library Human Diseases from WormBase 2018
Set type: genes linked to a human disease

Genes (10):
ifc-2 ifc-1 ifa-1 ifa-4 ifa-3 ifd-2 mua-6 ifd-1 ifb-1 ifb-2

Gene list: Meesmann corneal dystrophy(DOID:0060451)
